Structure: MSaappa
Species: Caenorhabditis elegans
Database: Alliance of Genome Resources curated wild-type expression
Description: embryonic cell
Identifier: WBbt:0006200
Parent terms: is a embryonic cell

Genes expressed here (4):
- hlh-2 (Helix-loop-helix protein hlh-2): (Nematoda Life Stage, immunohistochemistry) PMID:9187144
- pha-4 (Defective pharyngeal development protein 4): (Nematoda Life Stage, in situ reporter) PMID:18587405
- elt-6 (Transcription factor elt-6): (Nematoda Life Stage, in situ reporter) PMID:11532911
- egl-18 (Putative transcription factor egl-18): (Nematoda Life Stage, in situ reporter) PMID:11532911
